# AURKB (aurora kinase B)

Organism: Homo sapiens
Source: KEA3, ARCHS4.coexp library
Content: genes co-expressed with the kinase across public RNA-seq samples

Co-expressed genes (300):
PSMD14 PSMA4 PSMA2 SPDL1 MELK CIP2A PSMB5 MGME1 DSCC1 MTFR2 CEP55 CDC45 CCT5 PSMA7 SNRPD1 GINS2 MRPL51 H2AZ1 NEIL3 BUB1 STIL UBE2T POP7 PKMYT1 CDKN3
KIF4A DNAJC9 E2F1 COCH C1QBP RUMY2 SACK1D MRPS26 TUBA1B OIP5 HMGB3 SLC2A3P1 MCM7 AHCY ESPL1 EBP SHMT2 SNRNP40 CDCA8 BCL2L12 ACTL6A RACGAP1 TK1 HNRNPA1 MAD2L2
GGH PIMREG ERCC6L NUP37 FANCI HASPIN PRC1 MCM5 ACAT2 GTSE1 DTL ADRM1 MIS18A FOXM1 MZT1 CENPN PBK XRCC5 CLSPN TICRR PA2G4 PPIA TPI1 GINS1 CENPE
CHAF1A DTYMK POC1A CKS2 RPS5 IQGAP3 CDK1 CTPS1 NCAPG2 ORC1 PPIH FANCG BANF1 SUPT16H STOML2 SGO1 DNA2 RUMY1 UQCRC1 PCLAF CDCA4 BIRC5 RPA3 CSE1L VRK1
KNSTRN ENO1 PSMC3 SNRPF GAPDH IMPDH2 XRCC6 CCNB1 MND1 SPC24 CDC25A DLGAP5 RAD51 CENPV CENPM ADSL RRM1 RFC5 POLD1 RAD54L DDX39A DEPDC1B DYNC2I2 RAN NPM1
PSRC1 CENPO PPIL1 PCNA POLD2 SAPCD2 CCT7 SNRPA TUBB4B SNRPD3 RUVBL2 KIF18A MCM10 CDC25C H2AX RFC2 NDC1 PHB1 TIMM10 KIF14 DIAPH3 DEPDC1 RUMY4 FANCD2 KIF20A
CCDC86 MCM4 EIF3I CENPW AURKA KPNA2 GMNN SGO2 SMC2 KIF20B CCT3 MRPL11 TTK SKP2 SLC25A5 LMNB2 MYBL2 MRTO4 BUB1B RUMY3 TCF19 HNRNPAB MRPL37 RUVBL1 EXO1
RCC1 TIMCC EEF1E1 RFC3 TUBB NME1 RNASEH2A ARHGAP11A MRPL12 HMGB2 SIVA1 TMEM97 NCAPG PARP1 KIF2C NCAPD2 PSMB2 ANLN PRELID1 BORA KIF11 SMC4 PAICS CDCA3 PPP1CA
CKAP2 CCNB2 ASPM TRAIP CCT6A MAD2L1 HMGB1 TUBG1 FEN1 CENPU CDCA5 ATP5MC1 ZWINT INCENP SPAG5 RNF26 TRIP13 PSMB7 TYMS ANAPC11 LRR1 PRMT5 RAD51AP1 HMMR MCM3
EIF6 NDC80 CENPA THOC3 ECT2 NCAPH SKA3 COX5A NEK2 UBE2S RANBP1 TPX2 LSM3 PLK1 CDCA2 SHCBP1 CCT4 FBXO5 RFC4 CENPF KIF23 KIF18B ILF2 CCNA2 TOMM5
BUB3 TMPO CKS1B NHP2 PSMD4 CDC6 E2F8 RRM2 KIF22 NUSAP1 CKAP2L SNRPC LSM4 IGF2BP1 ARL6IP1 CDC20 PRMT1 PIF1 ARHGEF39 SNRNP25 NUF2 DHFR CCT2 PSMD11 TOP2A
PARPBP NUDC ARHGAP19 HMGN2 TACC3 EIF4EBP1 PRDX3 CCNF UBE2C KIFC1 HJURP PHB2 HSD17B10 PHGDH HSPD1 CKAP5 PLK4 SNRPD2 EXOSC8 SAE1 PRDX1 TROAP PSMB1 SNRPB TIMELESS
